# mucopolysaccharidosis type VII

Organism: Drosophila melanogaster
Source: Alliance of Genome Resources disease annotations
Evidence codes: IEA electronic annotation

A mucopolysaccharidosis characterized by a deficiency of the lysosomal enzyme beta-glucuronidase resulting in the inability to degrade glucuronic acid-containing glycosaminoglycans.

Associated genes (2):
- betaGlu (beta glucuronidase): implicated, CEA (TI{GAL4}βGlu<GAL4>) PMID:30459155; CEA (TI{GAL4}βGlu<GAL4>) PMID:35318126; CEA (TI{GAL4}βGlu<GAL4>) PMID:39909083 | implicated via orthology, IEA based on GUSB (Hsa), Gusb (Mmu)
- CG15117 (uncharacterized protein): implicated via orthology, IEA based on GUSB (Hsa), Gusb (Mmu)

Identifier: DOID:12803
Synonyms: beta-glucuronidase deficiency; deficiency of beta-glucuronidase; GUSB Deficiency; GUSB-RELATED DISORDER; MPS7; MPS VII
Parent terms: is a mucopolysaccharidosis
